Lissencephaly 1
Homo sapiens, Enrichr library Rare Diseases GeneRIF ARCHS4 Predictions

Set type: genes associated with a disease
Resource: https://www.ncbi.nlm.nih.gov/gene/about-generif

Genes (200):
ABI2, ACVR2B, ADD2, ADGRL2, ADGRL3, AFDN, AFF4, AGAP1, AHCTF1, AKAP6, AKT3, AMER2, ANK2, APC, ARHGAP21, ARHGAP35, ARHGEF12, ASAP2, ASPM, ATP9A, B3GAT1, BLTP1, BMPR2, BOD1L1, BRWD1,
CADM2, CAMSAP1, CAMSAP2, CAND1, CASK, CBX5, CCDC88A, CCNI, CDC42BPA, CDK5R1, CEP170, CEP350, CHD7, CIT, CKAP5, CLASP1, CLASP2, CORO2B, CRMP1, CSRNP3, DCLK1, DICER1, DIP2B, DOCK1, DOK6,
DPYSL2, DPYSL3, DPYSL5, DST, DYNC1H1, DYNC1I2, DYNC1LI2, EHBP1, EIF4G2, EIF4G3, ENAH, ENC1, EXOC6B, FAM168A, FAT3, FAT4, FMNL2, FNBP1L, GAS2L3, GRIA2, GSK3B, GTF2IP4, HECTD1, HERC1, HMGCS1,
HP1BP3, IPO7, KALRN, KCNQ3, KIAA0232, KIAA1549, KIAA1549L, KIDINS220, KIF1B, KIF21A, KIF3C, KIF5B, KIF5C, KLF7, LCOR, LRCH2, LRP6, MACF1, MAGI1, MAP1B, MAP2, MAP4, MAP4K4, MAP4K5, MAPT,
MARCKS, MIB1, MN1, MTCL2, MYH10, MYO5A, NBEA, NCAM1, NCKAP1, NEO1, NFIA, NLGN2, NMNAT2, NRXN1, NSD2, NSG2, NTRK3, NUCKS1, NUDT3, OGA, PAFAH1B1, PANK3, PCM1, PEG3, PFN2,
PGAP1, PIK3C2A, PJA2, PLCB1, PLXNA4, POGZ, POU3F3, PPFIA2, PREPL, PTPRD, PTPRS, QKI, RABGAP1, RAD21, RALGAPB, RANBP2, RAP2A, RAPGEF2, RASAL2, RBFOX2, REV3L, ROBO1, ROCK2, RP3-403A15.5, RTN4,
RUFY3, SACS, SCN2A, SCRN1, SEPTIN11, SEPTIN3, SESTD1, SHC3, SKA2, SNAP91, SORT1, SOX11, SPAG9, SPTAN1, SPTBN1, SRGAP2, SRPK2, ST8SIA2, STOX2, SYT11, TAOK1, TCAF1, TEAD1, TENM4, TIA1,
TMOD2, TNKS, TOP2A, TP53BP1, TRIM2, TRIO, TRIP12, TSPAN5, TTC3, TUBA1A, TUT4, UBXN7, USP22, USP34, USP47, WDFY3, WNK1, XPR1, YLPM1, YWHAG, ZBTB18, ZFYVE9, ZNF704, ZSWIM6, ZYG11B
